Set: PMC7321691 F1
Species: Homo sapiens
Database: Enrichr library PFOCR Pathways 2023
Study: PMC7321691
Set type: genes read from a pathway figure of a published paper
Resource: https://pfocr.wikipathways.org/

Genes (35):
EN2 IFI44 IFNG IFIT2 CXCL10 STAT1 IFITM1 IFI27 DDX60 IFIT1BL1 IRF1 IFIT3 JAK2 PLSCR1 JUN ALDOA IRF9 TYK2 MX1 IFIT1BL2 EN1 STAT2 FOS OAS1A OAS1
JAK1 USP18 IFIT3B IFIT1 ALDH2 CXCL9 OAS1G MX2 IFIT5 MCL1
